Organism: Homo sapiens
Source: Enrichr library Rummagene signatures
Set type: gene sets mined from supplementary tables of open-access papers
Resource: https://rummagene.com/

Labelled down (579):
AASS, ABCB10, ABCF1, ABHD14B, ABI1, ABLIM1, ABRAXAS2, ACP3, ACSBG1, ACSF2, ACTB, ACTR1A, ADSL, AEBP1, AFG3L2, AHCYL1, AHR, AIF1, AKT1, ALAD, ALB, ALOX12B, AMBP, ANAPC7, ANXA1,
ANXA7, ANXA9, AOX1, AP1G1, AP1G2, AP1M2, AP3M1, API5, APOA2, APP, ARF5, ARF6, ARFGEF1, ARHGDIB, ARL1, ARL3, ARL6IP1, ARMC1, ARMCX3, ARMH3, ARPC3, ARPC4, ARRB1, ASRGL1, ATAD1,
ATIC, ATL3, ATP1A1, ATP1B1, ATP1B3, ATP2B1, ATP6V0C, ATP6V1A, ATP6V1B2, ATP6V1E1, ATP6V1F, ATP6V1H, ATP7A, ATXN3, B2M, BAG3, BBOX1, BDH1, BGN, BLVRA, BNIPL, BORCS5, BRCC3, BZW2, C2,
C6, C7, C9, CADM1, CAMK2D, CAP1, CAPG, CAPN1, CAPN2, CAPZA1, CAPZA2, CARHSP1, CASK, CASP14, CAV1, CCDC18, CD82, CD9, CDC37, CDC37L1, CDC42, CDC42BPA, CDC5L, CDH13, CFI,
CGGBP1, CHI3L1, CHMP2B, CHMP5, CKAP5, CLDN4, CLIC4, CMBL, CNN2, CNN3, COL11A1, COL15A1, COL4A6, COLGALT2, COMMD2, COMMD3, COPS2, CORO1A, COTL1, CP, CPT2, CPXM2, CRABP2, CRADD, CRYAB,
CRYZ, CSNK2B, CST6, CSTA, CTNNA1, CTTNBP2NL, CUL5, CUX1, CYRIA, CYTH2, DBNL, DCTN3, DCTN5, DCUN1D1, DDX39B, DDX6, DECR1, DERA, DGKA, DHRS1, DHX15, DIAPH2, DMAC2L, DMKN, DMXL1,
DNAJB1, DNAJC21, DNAJC8, DNASE2, DNMT1, DPP3, DPP8, DSC1, DSC2, DSG1, DSG3, DSN1, DYNLL1, DYNLT3, ECH1, ECHDC1, ECM1, EFHD2, EFNA3, EFNB2, EIF2B2, EIF2B3, EIF3D, EIF3K, ELOVL1,
ENDOD1, EPCAM, EPHA4, EPHX1, ERAP1, ERMP1, ESYT1, ETFB, F13A1, FABP5, FABP5P3, FADD, FAM162A, FARSB, FBP1, FCER1G, FETUB, FGA, FGB, FGFBP1, FGG, FHL2, FILIP1L, FLNB, FLOT1,
FMR1, FUCA1, G3BP1, GALT, GAS7, GATM, GDI1, GDI2, GDPD3, GET1, GGA3, GGCT, GJA1, GLMN, GLRX, GLYCTK, GMEB1, GNAI2, GNL2, GNMT, GNPDA1, GNPDA2, GNS, GOSR1, GPD1L,
GPD2, GPX1, GPX2, GSDMA, GSN, GSTA1, GSTA2, GSTA3, GSTA5, GSTM3, GSTZ1, GUCY1A1, H3-3A, H3-5, HACD3, HACL1, HADH, HADHA, HADHB, HAPLN1, HAPLN3, HBB, HBD, HDAC2, HDHD2,
HINT1, HMGCL, HMGCR, HMGCS1, HNRNPH1, HNRNPUL2, HPCAL4, HPX, HRG, HSD11B1, HSD17B12, HSD17B4, HSPA2, IDH1, IDH3B, IMPA1, IMPDH2, INTS3, IRF6, IST1, ITGAV, ITGB1, ITIH1, ITIH2, ITIH3,
ITIH4, ITPRID2, JCHAIN, KLC4, KLK10, KLK7, KNG1, KPNA6, KRT17, KRT25, KRT35, KRT36, KRT40, KRT71, KRT8, KRT82, KRTDAP, LAMA3, LAMC2, LANCL1, LAP3, LASP1, LGALS1, LGALS3, LGALS7,
LGALS7B, LIMA1, LIN7C, LMCD1, LNPK, LSM8, LUZP1, LY6G6D, LYPD3, LYPLA2, LZTFL1, MAP2K6, MAP7, MAPRE2, MAT2A, MAT2B, MATR3, MAVS, MCMBP, MDK, MECR, MICAL1, MMUT, MOB1A, MON2,
MPDU1, MRPL1, MRPL22, MRPL24, MSN, MTHFD1L, MTMR9, MTOR, MUSTN1, MYO1B, MYO1E, MYOF, NAA10, NAGK, NAXE, NCAPH, NDE1, NDRG2, NDRG3, NDUFA11, NDUFA7, NDUFB11, NDUFB5, NDUFB7, NDUFS3,
NEBL, NECTIN4, NELFE, NFKB1, NFYA, NHERF1, NIPBL, NMI, NOP58, NT5C3A, NUBP1, NUDT12, NUDT16, NUDT2, NUP155, NUP85, OLA1, OSBPL1A, OSTF1, OTUD6B, OXA1L, OXCT1, PACSIN2, PAFAH2, PDCD10,
PDCD11, PDGFD, PDLIM2, PDLIM5, PDXP, PDZD11, PEX5, PFDN1, PFKFB4, PGD, PGRMC2, PHF5A, PHKA2, PIAS1, PIK3R1, PIP4K2B, PKM, PLAA, PLBD1, PLGRKT, PLS3, POF1B, PON1, PON3, POSTN,
PPA2, PPIG, PPP1CA, PPP2R5E, PPT1, PRDX2, PRDX3, PRDX5, PRELP, PRKACB, PRKD2, PROS1, PRPF39, PRXL2A, PSMA1, PSMA3, PSMA4, PSMB1, PSMB3, PSMB8, PSMC5, PSMD13, PSMD2, PSMD5, PSMD7,
PSME1, PSME2, PSPH, PTBP3, PTER, PTGR1, PTGR2, PTGS1, PTN, PTPN14, PTPN6, PTPN9, PURB, PWP1, PYGB, PYGL, RAB10, RAB13, RAB24, RAB27B, RAB2B, RAB4A, RABAC1, RAC1, RALBP1,
RBBP9, RBKS, RBM39, RBX1, RCSD1, RDH12, REEP3, REEP4, REPS1, RHEB, RHOA, RILPL1, RIPK1, ROCK1, RP2, RPL29, RPL8, RPS19BP1, RPS20, RPS8, RTN1, RTN4, RUVBL2, S100A11, S100A14,
S100A16, SAMHD1, SAMM50, SARNP, SCAMP3, SCIN, SCPEP1, SCRN1, SDCBP, SDHC, SDR9C7, SEPTIN4, SERINC1, SERPINA5, SERPINB5, SF3B3, SH3KBP1, SLC25A11, SLC25A3, SLC25A35, SLC4A1, SLC6A14, SMARCB1, SMARCE1, SMNDC1,
SMPD1, SNRNP40, SNRPC, SNX33, SOAT1, SOD3, SORBS3, SPG21, SPINK5, SPINT1, SPP1, SPR, SPTLC1, SQOR, SRBD1, SRI, SRP14, SRP54, SRSF7, STARD5, STIM1, STK38L, STK4, STUB1, STX4,
STXBP3, SULT2B1, SYAP1, TAGLN2, TAP1, TAP2, TAX1BP3, TBCB, TBCE, THEM5, THUMPD3, TIAL1, TIMM8A, TIMM8B, TIPRL, TJP2, TKT, TMBIM6, TMEM109, TMEM256, TNPO1, TPMT, TPP1, TRAPPC4, TTR,
TUBA4A, TUFT1, TXNDC17, TXNIP, TXNRD1, U2SURP, UACA, UBA6, UBE2D3, UEVLD, URI1, VAMP8, VASP, VCAN, VIM, VPS26C, VPS35, VSNL1, VTA1, VWA5A, WASHC3, WDR33, WDR36, WDR44, WDR47,
WDR70, WDR77, YBX3, ZNF185

Gene list: PMC10290153-41598 2023 36895 MOESM2 ESM.xlsx-tRNF Vs DEPs down-Unnamed 0
Study: PMC10290153
